Gene list: npy
Organism: Homo sapiens
Source: Harmonizome dataset GeneRIF Biological Term Annotations
Set type: biological term
Association: gene-biological term associations from literature-supported statements describing functions of genes
Measurement: association by literature curation
neuropeptide Y. This gene encodes a neuropeptide that is widely expressed in the central nervous system and influences many physiological processes, including cortical excitability, stress response, food intake, circadian rhythms, and cardiovascular function. The neuropeptide functions through G protein-coupled receptors to inhibit adenylyl cyclase, activate mitogen-activated protein kinase (MAPK), regulate intracellular calcium levels, and activate potassium channels. A polymorphism in this gene resulting in a change of leucine 7 to proline in the signal peptide is associated with elevated cholesterol levels, higher alcohol consumption, and may be a risk factor for various metabolic and cardiovascular diseases. The protein also exhibits antimicrobial activity against bacteria and fungi. [provided by RefSeq, Oct 2014] (NCBI Entrez Gene Database, 4852)

Genes (35):
- AGRP (agouti related neuropeptide)
- ALPL (alkaline phosphatase, biomineralization associated)
- ARRB1 (arrestin beta 1)
- BDNF (brain derived neurotrophic factor)
- CAMK2A (calcium/calmodulin dependent protein kinase II alpha)
- CRH (corticotropin releasing hormone)
- CTSV (cathepsin V)
- CXCR4 (C-X-C motif chemokine receptor 4)
- DPP4 (dipeptidyl peptidase 4)
- FNDC5 (fibronectin type III domain containing 5)
- GAD1 (glutamate decarboxylase 1)
- GH1 (growth hormone 1)
- GHRL (ghrelin and obestatin prepropeptide)
- HCRT (hypocretin neuropeptide precursor)
- IL1B (interleukin 1 beta)
- ITLN1 (intelectin 1)
- LEP (leptin)
- NAMPT (nicotinamide phosphoribosyltransferase)
- NOS3 (nitric oxide synthase 3)
- NPY (neuropeptide Y)
- NPY1R (neuropeptide Y receptor Y1)
- NPY2R (neuropeptide Y receptor Y2)
- NPY5R (neuropeptide Y receptor Y5)
- NTS (neurotensin)
- OXT (oxytocin/neurophysin I prepropeptide)
- PENK (proenkephalin)
- POMC (proopiomelanocortin)
- PPY (pancreatic polypeptide)
- TH (tyrosine hydroxylase)
- UCHL1 (ubiquitin C-terminal hydrolase L1)
- UCN (urocortin)
- VEGFA (vascular endothelial growth factor A)
- VGF (VGF nerve growth factor inducible)
- VIP (vasoactive intestinal peptide)
- WIF1 (Wnt inhibitory factor 1)
